Organism: Mus musculus
Source: miEAA, GO Annotations indirect mature

microRNAs (89):
- mmu-miR-33-5p
- mmu-miR-876-5p
- mmu-miR-669m-5p
- mmu-miR-1904
- mmu-miR-466m-5p
- mmu-miR-200a-3p
- mmu-miR-467g
- mmu-miR-669m-3p
- mmu-miR-466k
- mmu-miR-1981-5p
- mmu-miR-466d-5p
- mmu-miR-297a-5p
- mmu-miR-302a-3p
- mmu-miR-329-3p
- mmu-miR-129-2-3p
- mmu-miR-302d-3p
- mmu-miR-140-5p
- mmu-miR-466d-3p
- mmu-miR-5125
- mmu-miR-20a-5p
- mmu-miR-466f-5p
- mmu-miR-297b-5p
- mmu-miR-16-5p
- mmu-miR-208a-5p
- mmu-miR-141-3p
- mmu-miR-15a-5p
- mmu-miR-150-5p
- mmu-miR-3085-3p
- mmu-miR-128-3p
- mmu-miR-544-3p
- mmu-miR-466e-3p
- mmu-miR-34b-5p
- mmu-miR-466f
- mmu-miR-149-5p
- mmu-miR-291a-3p
- mmu-miR-297c-5p
- mmu-miR-1896
- mmu-miR-466b-5p
- mmu-miR-302b-3p
- mmu-miR-511-3p
- mmu-miR-301b-3p
- mmu-miR-3110-5p
- mmu-miR-1943-5p
- mmu-miR-340-5p
- mmu-miR-9-5p
- mmu-miR-1952
- mmu-miR-466n-5p
- mmu-miR-466q
- mmu-miR-124-3p
- mmu-miR-466l-5p
- mmu-miR-27b-3p
- mmu-miR-26a-5p
- mmu-miR-466o-5p
- mmu-miR-568
- mmu-miR-129-1-3p
- mmu-miR-466c-5p
- mmu-miR-122-5p
- mmu-miR-541-5p
- mmu-miR-295-3p
- mmu-miR-466i-5p
- mmu-miR-210-3p
- mmu-miR-135a-5p
- mmu-miR-5127
- mmu-miR-3064-5p
- mmu-miR-186-5p
- mmu-miR-743b-3p
- mmu-miR-466h-5p
- mmu-miR-1971
- mmu-miR-362-3p
- mmu-miR-296-3p
- mmu-miR-669g
- mmu-miR-466a-3p
- mmu-miR-1188-5p
- mmu-miR-106a-5p
- mmu-miR-200b-3p
- mmu-miR-297b-3p
- mmu-miR-743a-3p
- mmu-miR-694
- mmu-miR-294-3p
- mmu-miR-466j
- mmu-miR-669f-3p
- mmu-miR-17-5p
- mmu-miR-105
- mmu-miR-467f
- mmu-miR-3473c
- mmu-miR-466f-3p
- mmu-miR-466n-3p
- mmu-miR-203-3p
- mmu-miR-466i-3p

microRNA set: antimicrobial humoral immune response mediated by antimicrobial peptide (GO:0061844)
